GO term: high-affinity sodium:dicarboxylate symporter activity
Species: Macaca mulatta
Database: Gene Ontology annotations
Description: Enables the transfer of a solute or solutes from one side of a membrane to the other according to the reaction: dicarboxylate(out) + Na+(out) = dicarboxylate(in) + Na+(in). In high-affinity transport the transporter is able to bind the solute even if it is only present at very low concentrations.
Identifier: GO:0015362
Synonyms: high affinity sodium:dicarboxylate symporter activity
Parent terms: is a sodium:dicarboxylate symporter activity
Aspect: molecular function
Evidence codes: IEA electronic annotation

Genes annotated directly (1):
- SLC13A3 (solute carrier family 13 member 3): enables, IEA
